cellular response to lipid
Homo sapiens, Harmonizome dataset GO Biological Process Annotations 2023

Any process that results in a change in state or activity of a cell (in terms of movement, secretion, enzyme production, gene expression, etc.) as a result of a lipid stimulus. (Gene Ontology, GO_0071396)

Link: http://amigo.geneontology.org/amigo/term/GO_0071396
Set type: biological process
Association: gene-biological process associations from curated gene annotations
Measurement: association by literature curation

Genes (229):
AKR1B1, CCDC62, SETX, DEFB104A, FFAR3, SERPINE1, PPM1E, CD80, MGST1, ADCY6, PEX2, KCNK4, TNIP2, IL36RN, NOD2, DEFA1, MIMS2, NKX3-1, LDOC1, NR3C1, LY96, AKR1C3, ADTRP, ACOD1, RET,
LCOR, CASP7, IL10, NLRP3, MEF2C, DAB2IP, NR1H4, RAMP3, NCOA4, CASP1, CDC73, RELA, CTR9, CFTR, EPHA3, MSN, IL6, OR51E2, WNT3A, WNT9A, TESC, LILRB2, TNIP1, RORA, LILRB1,
PF4, PTK6, GIT1, GPER1, ZFP36, UPF1, WNT8B, NDUFA13, NRIP1, TFPI, WNT5B, FZD7, LYN, CD180, GSK3B, UXT, CTSG, ADAM9, UCP1, H2AZ1, GBP2, MAPK8, PTK2B, SSTR1, CD274,
NR1D1, WNT6, GNAI1, CXCL10, DEFA6, TNIP3, TNFAIP3, INSIG1, SFRP1, TNFRSF1B, SIRPA, EGFR, NFKBIB, ATP1A3, POU4F1, CARD17P, NFKBIL1, IL36B, ABCB4, MYD88, RARA, WNT5A, URI1, SNW1, MYOG,
PDCD1LG2, PPBP, SSTR2, TWF2, PYCARD, ANKRD1, CRHBP, CHMP5, MED1, PDK4, CXCL9, CARD16, PLAA, PTK7, SBNO2, AXL, IL38, PF4V1, VIM, CACTIN, SPHK2, ADAM15, GPLD1, DEFA5, NR1H3,
WNT3, AQP1, ZC3H12A, IL37, SOX9, XBP1, WNT11, TRIM41, WNT10B, TICAM1, CREB1, BCL10, ZNF703, UBE2L3, GFI1, HMGB1, AHR, CX3CR1, ADCY2, BRINP3, IL1A, IL1B, PAX2, KAT5, WNT2,
ESR1, IL36A, HSPA1A, CXCL13, SELENOS, SPP1, EHHADH, HSPA1B, FZD10, DEFA4, ROCK2, FZD4, GSTP1, RORC, MAPK14, CD14, PID1, IRS1, ADCY3, FES, CXCL8, STRA8, WNT7B, NFKB1, LCP1,
ADCY5, IRGM, SLC5A5, TLR4, PLCG2, HSPA8, NCOA3, ADCY8, CCL2, TNFSF4, CXCL3, FFAR2, DEFA3, CXCL11, CXCL1, MAP4K1, WNT9B, NUGGC, ABL2, PDK3, NLRP7, GPBAR1, PABPN1, SYK, ADCY1,
CD86, MYOD1, CXCL6, MGARP, RUVBL2, IL36G, ZNF35, CXCL5, ATP1A2, CXCL2, TREM2, RHOA, CCR5, HTRA2, HMGB2, TRAF6, SHPK, TBX1, GBP3, PDE4B, POU4F2, CD68, ATP1A1, RORB, PDCD4,
MEIOSIN, TICAM2, LTK, ATM
